# Cell cycle

Organism: Homo sapiens
Source: ImSig immune signatures

Genes (99):
CDKN3, TPX2, CDCA2, RUMY3, STIL, TYMS, KIF20A, KIF18B, CENPA, MCM10, E2F8, KIF4A, SMC2, MND1, PCNA, BIRC5, CCNB2, CCNA2, TK1, FANCI, DEPDC1, KIF11, ECT2, CENPE, PTTG1,
ANLN, DLGAP5, CENPF, GMNN, CDCA5, FOXM1, EZH2, RAD51AP1, CDC6, CENPL, GINS2, DONSON, PBK, NEK2, MKI67, NUSAP1, STMN1, HJURP, TCF19, KIF14, CDCA8, PARPBP, CKS1B, AURKA, BUB1B,
SPC25, MCM6, SKA1, MELK, PLK4, CDT1, TOP2A, TTK, NCAPG, HMGB3, CCNB1, HMMR, PCLAF, FBXO5, DTL, RRM2, ZWINT, BUB1, TRIP13, MTFR2, OIP5, GINS1, KNL1, UBE2C, AURKB,
MCM2, MCM4, CDC20, RRM1, SHCBP1, UHRF1, POLQ, DEPDC1B, KIF15, CDCA7, POLE2, ASPM, CCNE2, CDCA3, RACGAP1, NCAPG2, CDK1, CEP55, KIF2C, NUF2, RAD51, MAD2L1, ZWILCH, NDC80
